# bone remodeling disease

Organism: Mus musculus
Source: Rat Genome Database disease ontology annotations
Evidence codes: IAGP association of genotype and phenotype

A bone disease that results in formation or resorption abnormalities located in bone.

Genes annotated directly (1):
- Idh2 (isocitrate dehydrogenase 2 (NADP+), mitochondrial): IAGP from MouseDO

Further genes annotated to more specific terms (299):
A4galt, Abcb11, Abl1, Ace, Ace2, Acp5, Actg1, Adcy5, Ager, Agtr1a, Agtr2, Ahr, Alpl, Amer1, Ank, Antxr2, Anxa11, Anxa2, Ar, Arvcf, Arx, Asxl3, Atic, Atm, Atp1a3,
Atp4b, Atp6v0a4, Axin1, Banf1, Bax, Bcl2, Bglap, Bmp15, Bmp2, Bmp4, Bmp7, Ca2, Calcr, Cap1, Casr, Cat, Ccdc154, Ccn2, Ccn6, Ccr2, Cct2, Cd36, Cebpa, Cep290, Cftr,
Chd5, Ciita, Clcn5, Clcn7, Clcnkb, Clec11a, Col1a1, Col1a2, Col2a1, Col9a3, Copb2, Cox4i2, Csf1, Csf1r, Ctnnb1, Ctns, Ctsc, Ctsk, Cxcl2, Cxcl3, Cxcr4, Cyp17a1, Cyp19a1, Cyp24a1, Cyp27b1,
Cyp2r1, Daam2, Dcstamp, Ddr2, Dlgap1, Dmp1, Dspp, Egf, Eln, Eno1, Enpp1, Ercc1, Ercc6, Esr1, Esr2, Esrra, Ext1, Ext2, Fah, Fam111a, Fam20c, Fbn1, Fdps, Fermt3, Fga,
Fgb, Fgf23, Fgfr2, Fos, Fosl1, Foxg1, Gapdh, Gatm, Gc, Gh, Ghr, Ghrl, Gja1, Gli2, Golm1, Gorab, Gpc6, Gpd2, Gpx1, Gsn, Gsr, Gstp1, Hfe, Hif1a, Hnrnpa1,
Hnrnpa2b1, Hspg2, Ibsp, Id4, Ifih1, Ifngr1, Igf1, Igf1r, Igf2, Igfbp3, Ikbkg, Il10, Il1a, Il1b, Il1rn, Il6, Il6ra, Il6st, Il7, Inpp5d, Irak3, Irs1, Irs2, Itgav, Jun,
Kif22, Kif5b, Kl, Lama5, Lemd3, Lep, Lepr, Lifr, Lig4, Lmna, Lpcat2, Lrp4, Lrp5, Lrrk1, Ltbp3, Ltf, Ly6a, Mafb, Maneal, Map2k1, Map3k7, Mapk14, Mas1, Mcm8, Mcm9,
Mepe, Mettl3, Mgll, Mill1, Mir152, Mir2861, Mitf, Mmp14, Mmp2, Mmp7, Mmp9, Mtnr1a, Myc, Myo1e, Nfatc1, Nherf1, Nog, Nono, Notch2, Nrip1, Nup160, Nup205, Ocrl, Ofd1, Optn,
Oscar, Ostm1, Oxct1, P4hb, Park7, Parp1, Pcna, Pde4d, Pdgfrb, Pdlim4, Pfn1, Pgls, Phex, Phgdh, Pigv, Pkd1, Pkm, Plcb4, Plek, Plekhm1, Pls3, Pml, Pnp2, Polr3a, Polr3b,
Pomc, Pparg, Prdx3, Prelp, Psma2, Psma5, Ptger4, Pth, Pth1r, Pthlh, Ptk2b, Ptpn11, Rab7b, Ren1, Rigi, Rin3, Rit1, Rsu1, Runx2, Ryr1, Satb2, Scn2a, Scn9a, Serpinf1, Sh3bp2,
Sirt1, Slc29a1, Slc34a1, Slc34a3, Slc39a14, Slc4a2, Slc5a2, Slc6a14, Smad4, Snx10, Sod2, Sorbs1, Sost, Sox9, Spop, Spp1, Sqstm1, Src, Srd5a3, Ssu72, Tbce, Tbx15, Tcirg1, Terc, Tgfb1,
Tgfb2, Tln1, Tmem53, Tnf, Tnfrsf11a, Tnfrsf11b, Tnfrsf1b, Tnfsf11, Tpi1, Tpm4, Tuba1b, Tuba1c, U2af1, Vcl, Vcp, Vdr, Vtn, Wdr1, Wdr72, Wfs1, Wnt1, Zdhhc13, Zfp687, Zmpste24

Identifier: DOID:0080005
Parent terms: is a bone disease
Child terms with annotated genes: kyphomelic dysplasia (1); bone resorption disease (203); fibrous dysplasia (1); osteomalacia (5); rickets (29); hyperostosis (46); osteosclerosis (51); Bent Bone Dysplasia Syndrome (3)
